microRNA set: LHX9
Species: Homo sapiens
Database: miEAA, miRTarBase mature

microRNAs (10):
hsa-miR-1264 hsa-miR-129-5p hsa-miR-130b-5p hsa-miR-3184-3p hsa-miR-335-5p hsa-miR-4753-3p hsa-miR-6817-3p hsa-miR-6873-3p hsa-miR-6895-3p hsa-miR-7110-3p
